Organism: Homo sapiens
Source: Harmonizome dataset DisGeNET Gene-Disease Associations
Set type: disease
Association: gene-disease associations curated from genetic association studies
Measurement: genetic association by data aggregation from genome-wide association and other genetic association studies

Genes (9):
- AIRE (autoimmune regulator)
- CASR (calcium sensing receptor)
- HLA-A (major histocompatibility complex, class I, A)
- HLA-B (major histocompatibility complex, class I, B)
- HLA-DRB1 (major histocompatibility complex, class II, DR beta 1)
- PTH (parathyroid hormone)
- PTPN22 (protein tyrosine phosphatase non-receptor type 22)
- PTRH1 (peptidyl-tRNA hydrolase 1 homolog)
- RBM45 (RNA binding motif protein 45)

Set: Idiopathic Hypoparathyroidism
Link: https://www.disgenet.org/browser/0/1/0/C0342342
